GO0009620 response to fungus
Homo sapiens, miEAA, miRWalk GO mature

microRNAs (9):
- hsa-miR-92a-3p
- hsa-miR-21-5p
- hsa-miR-335-5p
- hsa-miR-100-5p
- hsa-miR-125a-5p
- hsa-miR-340-5p
- hsa-miR-125b-5p
- hsa-miR-375-3p
- hsa-miR-33a-5p
